Organism: Mus musculus
Source: Alliance of Genome Resources disease annotations
Evidence codes: IEA electronic annotation

Associated genes (3):
- Irf2bp1 (interferon regulatory factor 2 binding protein 1): implicated via orthology, IEA based on Pits (Dme)
- Irf2bp2 (interferon regulatory factor 2 binding protein 2): implicated via orthology, IEA based on Pits (Dme)
- Irf2bpl (interferon regulatory factor 2 binding protein-like): implicated via orthology, IEA based on IRF2BPL (Hsa), Pits (Dme)

Disease: neurodevelopmental disorder with regression, abnormal movements, loss of speech, and seizures
A neurodegenerative disease that is characterized by neurodevelopmental regression that became apparent between 2 and 10 years of age after normal early development in most patients, although a few had mild early delays and that has material basis in heterozygous mutation in the IRF2BPL gene on chromosome 14q24.
Identifier: DOID:0081327
Synonyms: NEDAMSS
Parent terms: is a neurodegenerative disease; is a epilepsy; is a Neurodevelopmental Disorders
